Hormone ligand-binding receptors
Rattus norvegicus, Reactome, Enrichment Map gene sets

Identifier: R-RNO-375281.1
Note: members projected from human orthologs

Genes (11):
- Fshb (follicle stimulating hormone subunit beta)
- Gphb5 (glycoprotein hormone subunit beta 5)
- Lhb (luteinizing hormone subunit beta)
- Tshb (thyroid stimulating hormone subunit beta)
- Cga (glycoprotein hormones, alpha polypeptide)
- Gnrh1 (gonadotropin releasing hormone 1)
- Fshr (follicle stimulating hormone receptor)
- Tshr (thyroid stimulating hormone receptor)
- Gpha2 (glycoprotein hormone subunit alpha 2)
- Gnrhr (gonadotropin releasing hormone receptor)
- Lhcgr (luteinizing hormone/choriogonadotropin receptor)
